# syndromic X-linked intellectual disability Snyder type

Organism: Rattus norvegicus
Source: Rat Genome Database disease ontology annotations
Evidence codes: ISO sequence orthology

A syndromic X-linked intellectual disability characterized by mild to profound intellectual disability, facial asymmetry, marfanoid habitus, asthenic habitus, unsteady gait, thickened lower lip, nasal dysarthic speech, narrow or cleft palate, osteoporosis, kyphoscoliosis, long great toes, short stature, pectus carinatum, and myopia that has material basis in mutation in the SMS gene on chromosome Xp22.

Genes annotated directly (1):
- Sms (spermine synthase): ISO from CTD; ISO from OMIM; ISO from ClinVar PMID:14508504

Identifier: DOID:0060802
Synonyms: MRXSSR; SMS-related condition; SMS-related disorder; Snyder-Robinson mental retardation syndrome; Snyder-Robinson syndrome; spermine synthase deficiency
Parent terms: is a syndromic X-linked intellectual disability; is a X-linked recessive disease
